Organism: Homo sapiens
Source: ChEA3 tissue library, osteoblast
Content: genes co-expressed with the factor in samples of this tissue

Co-expressed genes (300):
SELENOP MAF FZD5 PDE4DIP PALS2 NSMAF AC104304.4 SNX21 LUM TRIM2 ZBTB44 TNFRSF19 DST PLEKHM3 MINDY4 FGF14 CPLANE1 TIAM2 SOX4 MKLN1 ZNF521 ATP9A DCDC2B RIMS4 TOGARAM1
EFCAB7 CREBRF LRBA TRPM7 PDE5A SPTLC3 BICC1 ZNF106 HPS3 HSPE1P26 TBCK ANKRD10 MPDZ JMY CEP162 BLTP1 RB1CC1 TNKS TMEM26 SNED1 DPYD SESTD1 FMO5 HIPK3 PIKFYVE
PLEKHF1 ARHGAP12 ZBTB37 TBC1D5 STXBP5 PCM1 GLIPR1L1 DYNC2H1 ZFYVE9 KIF27 N4BP2 TTC34 RAB11FIP1P1 SPG11 KANSL1L CLIP4 ZBTB20 DIS3L SERAC1 UTRN VPS13D CD109 ATM ZNF573 POFUT3
SPATA13 KCNH1 DNAJC13 DSEL PRDM5 PSD3 SBF2 SNX13 TCP11L2 SETBP1 SPIN1 HECTD1 SETX ELK4 LPIN2 ASAP3 ARHGEF12 SNX9 XRN1 SLC38A6 USP34 AHR GPC6 DYRK1A RASGEF1B
PDP1 RAPGEF2 VPS13C SFRP4 KCNK15 ACAP2 RBM43 DPY19L1P2 HSPD1P11 CMTR2 PROS1 LRRC27 LPIN1 SLFN5 CYBRD1 ZNF638 USP24 VPS8 UNGP3 C1GALT1 IFT172 GNS ZSCAN23 PCNX4 IRF2BP2
CYP1B1 CDC14B TK2 MARCHF8 ATG2B CREBL2 ZNF570 EXOC4 AC012314.19 PFKFB2 ATG14 ZNF510 UBE2D3P3 PTPRG ESR1 HERC1 ANKRD44 ABCA7 UNC5C ZNF727 COL12A1 BLTP2 DMXL1 SH3BP5 SLC26A1
RESF1 ZYG11B ZNF780B KLHL3 MLH3 VPS13B MTSS1 NOTCH2 CARD6 LRRTM2 MYCBP2 ATP6V1A HECA WDFY3 PCNX2 EFCAB6 MACF1 KIAA0513 ICA1L SMG1 CD47 FBXO32 TULP4 KLHL24 NCOA2
AC000367.1 DNAJC19P8 HBP1 WDR35 IQCE SWT1 ZNF417 SAYSD1 BAZ2B ZFYVE26 DNAH1 IL6ST SP1 KRIT1 SLC14A1 ZNF782 VPS41 CTD-2339M3.1 C17orf78 ANKRD28 THSD1 ADAM17 CCDC171 FOXP2 UBR5
RNF169 EVC2 CATSPERT IFT70A TMTC1 TBC1D12 ZNF333 HRNR ZNF652 RP11-592P9.3 CTNNB1 MAN1A1 PTPN4 NEK11 SLC4A10 RP11-2J18.1 CSPG4P11 NEK10 DENND4C ADCY9 ATMIN SZT2 TBL1XR1 TSC1 KCTD18
RP11-322D14.1 FBXO25 SHPRH TDRD3 LYST TRAPPC8 EGFR ZNF717 RHOBTB3 INSR NOTCH2NLA TP53BP1 FAT4 IPO8P1 SLC24A2 DGLUCY CLCN4 METTL21EP PLPP3 NRDE2 ARHGEF11 ERCC6L2 DPY19L1P1 DSE ALPK2
TMX4 ITGBL1 PYGO1 ARNT RP11-484L7.2 SERINC5 CDK14 SLC2A3P2 ZNF350 ZBED6 ALOX12 ITGB2 ZNF780A APOL6 OR7A5 CCDC144BP ANGEL2 ZNF141 SCART1 ANKRD36 ZNF805 CDH11 NDUFB4P1 TIGD1 ZNF529
FRS2 BMP2K SNX29 SMIM5 NDUFB5P2 HPS4 UBR4 RPL17P17 SMIM18 RP11-216P6.2 BRWD1 JMJD1C SWAP70 BRD10 TP53INP1 ALPK1 ZNF808 OLFML1 PTPRK ANKIB1 RP11-307N16.6 FBXW7 ZC3H11A ARHGAP32 WDR19

Transcription factor: IRX6 (iroquois homeobox 6)
